# Prehypertrophic chondrocyte, Meniscus

Organism: Homo sapiens
Source: CellMarker 2.0
Tissue: Meniscus
Condition: normal

Marker genes (2):
- MMP1 (matrix metallopeptidase 1): experiment (PMID 31871141)
- TNFAIP6 (TNF alpha induced protein 6): experiment (PMID 31871141)

Papers: Single-cell RNA-seq analysis identifies meniscus progenitors and reveals the progression of meniscus degeneration. Annals of the rheumatic diseases 2019 (PMID 31871141)
